Set: PC(20:3(5Z,8Z,11Z)/18:0)
Species: Homo sapiens
Database: Harmonizome dataset HMDB Metabolites of Enzymes
Link: http://www.hmdb.ca/metabolites/HMDB08366
Set type: metabolite
Association: protein-metabolite associations by manual literature curation
Measurement: association by literature curation

Genes (77):
ABCB4, APOA5, ARFGAP1, ATP10A, ATP10B, ATP10D, ATP11A, ATP11B, ATP11C, ATP8A1, ATP8A2, ATP8B1, ATP8B2, ATP8B3, ATP8B4, ATP9A, BDH1, CEPT1, CHKA, CHPT1, CLC, LCAT, LPCAT1, LPCAT2, LPCAT3,
LRAT, LYPLA1, LYPLA2, MOGAT2, PCTP, PCYT1A, PCYT1B, PEBP1, PEBP4, PEMT, PITPNA, PITPNB, PITPNM1, PITPNM2, PITPNM3, PLA2G10, PLA2G12A, PLA2G12B, PLA2G15, PLA2G1B, PLA2G2A, PLA2G2C, PLA2G2D, PLA2G2E, PLA2G2F,
PLA2G3, PLA2G4A, PLA2G4B, PLA2G4C, PLA2G4D, PLA2G4E, PLA2G4F, PLA2G5, PLA2G6, PLB1, PLCD3, PLD1, PLD2, PLD3, PLD4, PLD6, PLSCR1, PLSCR2, PLSCR3, PLSCR4, PLSCR5, PLTP, PNPLA6, PTDSS1, SCGB1A1,
SGMS1, SGMS2
